Disease: cranioectodermal dysplasia 4
Species: Homo sapiens
Database: Alliance of Genome Resources disease annotations
Description: A cranioectodermal dysplasia that has material basis in compound heterozygous mutation in the WDR19 gene on chromosome 4p14.
Identifier: DOID:0080806
Synonyms: CED4
Parent terms: is a cranioectodermal dysplasia
Evidence codes: IAGP association of genotype and phenotype

Associated genes (1):
- WDR19 (WD repeat domain 19): implicated, IAGP
